Disease: ROLANDIC EPILEPSY, INTELLECTUAL DISABILITY, AND SPEECH DYSPRAXIA, X-LINKED
Species: Rattus norvegicus
Database: Rat Genome Database disease ontology annotations
Identifier: DOID:9008407
Synonyms: RESDX; Rolandic Epilepsy, Mental Retardation, and Speech Dyspraxia, X-Linked; SRPX2-RELATED CONDITION; X-linked Rolandic epilepsy, impaired intellectual development, and speech dyspraxia; X-linked Rolandic epilepsy with mental retardation and speech dyspraxia
Parent terms: is a X-linked monogenic disease; is a apraxia; is a intellectual disability; is a benign epilepsy with centrotemporal spikes; is a speech disorder
Evidence codes: ISO sequence orthology

Genes annotated directly (1):
- Srpx2 (sushi-repeat-containing protein, X-linked 2): ISO from CTD; ISO from OMIM; ISO from ClinVar PMID:16497722
